Set: TAS2R4 IDG GPCR ARCHS4 coexpression
Species: Homo sapiens
Database: Enrichr library ARCHS4 IDG Coexp
Set type: genes whose expression correlates most with the named gene across public RNA-seq samples
Resource: http://amp.pharm.mssm.edu/archs4

Genes (299):
AADAT, ABC7-42404400C24.1, AC010886.2, AC012454.4, AC016712.1, AC073065.3, AC083899.1, AC110926.4, AC111200.2, AC156455.2, ACKR2, ACTG1P17, ACTG1P9, ADGRD2, AK9, AL049794.1, AL354828.2, AL365202.1, AMD1P4, AP003068.18, AP005901.1, AP006285.1, AP006285.2, AP1S3, AP3B2,
AP4S1, APOOL, ASB18, ATG10, ATP1A4, ATP8A2P3, ATRX, C20orf144, C2orf81, C2orf92, C4orf36, C5AR2, CA5A, CATIP, CBR4, CCNB3P1, CDHR4, CEACAM22P, CEP126, CFAP92, CFAP97D1, CHRNA7, CHST12, CMB9-22P13.1, CMC2,
CNR2, COX18, CROCCP3, CRPPA, CRX, CRYBB2P1, CTC-281F24.3, CTD-2521M24.4, DAAM1, DDX50P1, DISP2, DOCK8-AS1, DRC8, DYNC2LI1, EFCAB11, EFCAB9, EPHX4, ETFBKMT, EXD1, F2RL3, FAAP24, FAM153CP, FAM161A, FAM221A, FBXO48,
FER1L5, FRG2, FSIP2, FTLP10, GABRG3, GALR1, GATAD1, GEMIN6, GRAMD4P3, GRK4, GRM6, GRM7, GTF2IP7, GTF2IRD2, HAP1, HCAR1, HELB, HERC2P5, HERC2P8, HMGB1P39, HMGB1P8, HRH4, HTR3B, HYKK, IDO2,
IHO1, INSC, IZUMO2, KB-1980E6.2, KBTBD12, KCNG4, KCTD19, KIAA1328, KIF6, KIR3DX1, KPNA5, KRTAP9-6, LANCL3, LASP1NB, LGSN, LINC02210, LINC03042, LLNLF-187D8.1, LPO, LRRC36, LRRC74B, LYPD5, LYRM4, LYRM7, MAP1B,
MAPDA, MCF2L2, MDS2, MGAT4C, MORN3, MPLKIP, MPV17L, MRPS17P1, MTCO1P25, MTND4P30, MYCBPAP, NEK5, NIM1K, NOS1, NOTO, NPAP1P2, NPFFR1, NUGGC, OLA1P2, OLA1P3, OPA3, OR13I1P, OR7D2, OR7E94P, ORC4,
ORC6, OTUD6A, P2RX5-TAX1BP3, PAAF1, PCBD2, PCDHA10, PCDHA4, PCDHA9, PCDHB1, PCDHGA6, PDCD6IPP2, PDE4C, PGBD4, PGM2L1, PKD1L2, PLA2G4C, PLEKHD1, PNISR, PNPLA1, POLN, PPP5D1P, PRR19, PRSS27, PSMD9, PTBP2,
PTGES3L, PTGR2, RABEPK, RBM43P1, RILPL1, RNF222, RNFT1P3, RNFT2, RP1-296G17.3, RP1-34L19.1, RP11-1348G14.1, RP11-153M7.3, RP11-15G8.1, RP11-209M4.1, RP11-231P20.2, RP11-24B13.2, RP11-286N22.8, RP11-2I17.1, RP11-307A17.2, RP11-333E13.4, RP11-365F18.3, RP11-444E17.6, RP11-44F14.1, RP11-455G16.1, RP11-483G21.3,
RP11-515E23.1, RP11-570L14.1, RP11-586D19.1, RP11-58E21.1, RP11-648O15.1, RP11-680E19.1, RP11-69M1.4, RP11-722G7.1, RP11-77H9.1, RP11-820K3.3, RP11-8L18.2, RP4-635E18.9, RP5-1000K24.2, RPS6KA5, SDHAF4, SDR16C6P, SENP7, SFT2D2, SGK3, SHC1P2, SIGLEC8, SLC25A16, SLC26A8, SLC30A2, SLC35E3,
SLC52A1, SLC9A4, SPACA6, SPC25, SPINK9, SPRYD4, SRGAP3, STOML1, TBC1D8B, TCEANC2, TCF23, TCTN2, TLCD2, TLL2, TMEM105, TMEM116, TMEM192, TMEM213, TMEM266, TMPRSS11BNL, TRIM73, TSLIG3C, TSPAN10, UQCRHL, USHBP1,
VENTXP4, WNT9B, XKR5, XKR9, XPNPEP3, YIPF4, YWHAQP5, ZBTB20, ZBTB25, ZBTB8A, ZBTB8B, ZC3H12D, ZDHHC24, ZKSCAN3, ZMAT1, ZNF257, ZNF283, ZNF286B, ZNF321P, ZNF347, ZNF382, ZNF442, ZNF445, ZNF506, ZNF527,
ZNF556, ZNF626, ZNF665, ZNF674, ZNF70, ZNF713, ZNF714, ZNF716, ZNF724, ZNF726, ZNF766, ZNF774, ZNF785, ZNF788P, ZNF791, ZNF793, ZNF8, ZNF829, ZNF844, ZNF850, ZNF891, ZNF90P3, ZNF969P, ZNF99
